Disease: Chills
Species: Rattus norvegicus
Database: Rat Genome Database disease ontology annotations
Description: The sudden sensation of being cold. It may be accompanied by SHIVERING.
Identifier: DOID:9006449
Parent terms: is a Signs and Symptoms
Evidence codes: ISO sequence orthology

Genes annotated directly (1):
- Ifng (interferon gamma): ISO from CTD PMID:3091246
